positive regulation of synaptic transmission, GABAergic
Danio rerio, Gene Ontology annotations

Any process that activates, maintains or increases the frequency, rate or extent of GABAergic synaptic transmission, the process of communication from a neuron to another neuron across a synapse using the neurotransmitter gamma-aminobutyric acid (GABA).

Identifier: GO:0032230
Synonyms: up regulation of synaptic transmission, GABAergic; up-regulation of synaptic transmission, GABAergic; upregulation of synaptic transmission, GABAergic
Parent terms: is a regulation of synaptic transmission, GABAergic; is a positive regulation of synaptic transmission
Regulates: positively regulates synaptic transmission, GABAergic
Aspect: biological process
Evidence codes: IBA biological aspect of ancestor

Genes annotated directly (1):
- nalcn (sodium leak channel, non-selective): involved in, IBA
